Organism: Caenorhabditis elegans
Source: WormBase anatomy annotations

Genes expressed here (2):
- mab-5 (Homeobox protein mab-5): WBPaper00001798
- lin-17 (Frizzled-4): WBPaper00002543; WBPaper00045644

Structure: P10.pa
post-embryonic cell of pedigree P10.pa
Identifier: WBbt:0007215
Parent terms: is a post-embryonic cell
